# Atrophic iris

Organism: Homo sapiens
Source: DisGeNET, all sources
Class: Disease or Syndrome

Score 0.1 to 0.3 (3):
ASPH, LRP5, COQ2

Score below 0.1, mostly text-mined (5):
PHC1, RPS19, EGLN2, EGLN3, RAB4B-EGLN2

UMLS: C0423319
